Organism: Homo sapiens
Source: Harmonizome dataset DISEASES Text-mining Gene-Disease Association Evidence Scores
Set type: disease
Association: gene-disease associations from automated text-mining of biomedical literature
Measurement: association by text-mining

Genes (24):
- CTSC (cathepsin C)
- NRK (Nik related kinase)
- IL1RAPL2 (interleukin 1 receptor accessory protein like 2)
- TNXB (tenascin XB)
- TNXA (tenascin XA (pseudogene))
- COL5A2 (collagen type V alpha 2 chain)
- FBF1 (Fas binding factor 1)
- COL3A1 (collagen type III alpha 1 chain)
- COL5A1 (collagen type V alpha 1 chain)
- KRT9 (keratin 9)
- COL6A3 (collagen type VI alpha 3 chain)
- WDR20 (WD repeat domain 20)
- PEPD (peptidase D)
- COL1A2 (collagen type I alpha 2 chain)
- SLC6A2 (solute carrier family 6 member 2)
- LAX1 (lymphocyte transmembrane adaptor 1)
- COMP (cartilage oligomeric matrix protein)
- DBH (dopamine beta-hydroxylase)
- MFF (mitochondrial fission factor)
- DLL1 (delta like canonical Notch ligand 1)
- IGF1 (insulin like growth factor 1)
- COL1A1 (collagen type I alpha 1 chain)
- FLNA (filamin A)
- GCK (glucokinase)

Gene list: hypermobility syndrome
